# GUANFACINE HYDROCHLORIDE

Organism: Homo sapiens
Source: DGIdb

Targets (8):
- ADRA2A (adrenoceptor alpha 2A): agonist; ChEMBL, GuideToPharmacology, TEND, TdgClinicalTrial
- ADRA2B (adrenoceptor alpha 2B): agonist; ChEMBL, GuideToPharmacology
- ADRA2C (adrenoceptor alpha 2C): agonist; ChEMBL, GuideToPharmacology
- CYP2C19 (cytochrome P450 family 2 subfamily C member 19): DTC
- CYP2D6 (cytochrome P450 family 2 subfamily D member 6 (gene/pseudogene)): DTC
- CYP3A4 (cytochrome P450 family 3 subfamily A member 4): DTC
- EHMT2 (euchromatic histone lysine methyltransferase 2): DTC
- NFE2L2 (NFE2 like bZIP transcription factor 2): DTC
